microRNA set: Non-Syndromic Orofacial Clefts
Species: Homo sapiens
Database: miEAA, HMDD precursor

microRNAs (8):
hsa-mir-146a hsa-mir-17 hsa-mir-18a hsa-mir-19a hsa-mir-19b-1 hsa-mir-20a hsa-mir-3649 hsa-mir-92a-1
